Organism: Danio rerio
Source: Gene Ontology annotations
Aspect: molecular function
Evidence codes: IBA biological aspect of ancestor; IEA electronic annotation

Genes annotated directly (1):
- gusb (glucuronidase, beta): enables, IEA; IBA

GO term: beta-glucuronidase activity
Catalysis of the reaction: a beta-D-glucuronoside + H2O = an alcohol + D-glucuronate.
Identifier: GO:0004566
Parent terms: is a glucuronidase activity
